GO term: alcohol transmembrane transporter activity
Species: Saccharomyces cerevisiae S288C
Database: Gene Ontology annotations
Description: Enables the transfer of an alcohol from one side of a membrane to the other. An alcohol is any carbon compound that contains a hydroxyl group.
Identifier: GO:0015665
Parent terms: is a transmembrane transporter activity
Child terms with annotated genes: fluconazole transmembrane transporter activity (1); ethanolamine transmembrane transporter activity (1)
Aspect: molecular function
Evidence codes: IMP mutant phenotype

Genes annotated directly (1):
- HOL1 (Hol1p): enables, IMP PMID:2405251

Further genes annotated to more specific terms (2):
HNM1, FLR1
